myocardial stunning
Rattus norvegicus, Rat Genome Database disease ontology annotations

Prolonged dysfunction of the myocardium after a brief episode of severe ischemia, with gradual return of contractile activity.

Identifier: DOID:9767
Synonyms: Myocardial Hibernation; Stunned Myocardium
Parent terms: is a heart disease; is a myocardial infarction; is a Signs and Symptoms
Evidence codes: ISO sequence orthology

Genes annotated directly (4):
- Tnf (tumor necrosis factor): ISO from CTD PMID:11927517
- Atp2a2 (ATPase sarcoplasmic/endoplasmic reticulum Ca2+ transporting 2): ISO from CTD PMID:16317512
- Nos2 (nitric oxide synthase 2): ISO from CTD PMID:11927517
- Pln (phospholamban): ISO from CTD PMID:16317512
